Organism: Mus musculus
Source: PANTHER Pathway, Enrichment Map gene sets
Note: members projected from human orthologs

Genes (16):
Abl1, Cxcl12, Cxcr4, Dcc, Ntn1, Ntn3, Ntn4, Ntng1, Rac1, Rac2, Rhoc, Robo1, Slit1, Slit2, Slit3, Srgap1

Pathway: Axon guidance mediated by Slit Robo
Identifier: P00008
